# abnormally

Organism: Homo sapiens
Source: Harmonizome dataset GeneRIF Biological Term Annotations
Set type: biological term
Association: gene-biological term associations from literature-supported statements describing functions of genes
Measurement: association by literature curation

Genes (138):
- ABCC2 (ATP binding cassette subfamily C member 2)
- ADAMTS13 (ADAM metallopeptidase with thrombospondin type 1 motif 13)
- ANXA2 (annexin A2)
- APOE (apolipoprotein E)
- APP (amyloid beta precursor protein)
- ATXN1 (ataxin 1)
- ATXN10 (ataxin 10)
- AURKA (aurora kinase A)
- B3GAT1 (beta-1,3-glucuronyltransferase 1)
- BAX (BCL2 associated X, apoptosis regulator)
- BCHE (butyrylcholinesterase)
- BCL2 (BCL2 apoptosis regulator)
- BIRC5 (baculoviral IAP repeat containing 5)
- BRAF (B-Raf proto-oncogene, serine/threonine kinase)
- BSG (basigin (Ok blood group))
- C1QTNF5 (C1q and TNF related 5)
- CASP8 (caspase 8)
- CBX1 (chromobox 1)
- CCL19 (C-C motif chemokine ligand 19)
- CCL20 (C-C motif chemokine ligand 20)
- CCND1 (cyclin D1)
- CD40LG (CD40 ligand)
- CD44 (CD44 molecule (IN blood group))
- CD47 (CD47 molecule)
- CD69 (CD69 molecule)
- CDKN1A (cyclin dependent kinase inhibitor 1A)
- CEACAM6 (CEA cell adhesion molecule 6)
- CMTM5 (CKLF like MARVEL transmembrane domain containing 5)
- COL5A1 (collagen type V alpha 1 chain)
- COL5A2 (collagen type V alpha 2 chain)
- CPAP (centrosome assembly and centriole elongation protein)
- CR1 (complement C3b/C4b receptor 1 (Knops blood group))
- CST3 (cystatin C)
- CTNNB1 (catenin beta 1)
- CXCL8 (C-X-C motif chemokine ligand 8)
- CXCR4 (C-X-C motif chemokine receptor 4)
- CYP11A1 (cytochrome P450 family 11 subfamily A member 1)
- DDX20 (DEAD-box helicase 20)
- DEFA1 (defensin alpha 1)
- DEFA3 (defensin alpha 3)
- DEFB1 (defensin beta 1)
- DNM1L (dynamin 1L)
- DYSF (dysferlin)
- EDN1 (endothelin 1)
- EGFR (epidermal growth factor receptor)
- FCAR (Fc alpha receptor)
- FGF2 (fibroblast growth factor 2)
- FKBP4 (FKBP prolyl isomerase 4)
- FOSL1 (FOS like 1, AP-1 transcription factor subunit)
- FOSL2 (FOS like 2, AP-1 transcription factor subunit)
- G6PC1 (glucose-6-phosphatase catalytic subunit 1)
- GATA6 (GATA binding protein 6)
- GSN (gelsolin)
- HIF1A (hypoxia inducible factor 1 subunit alpha)
- HK1 (hexokinase 1)
- HRAS (HRas proto-oncogene, GTPase)
- HSPB8 (heat shock protein family B (small) member 8)
- HTATIP2 (HIV-1 Tat interactive protein 2)
- HTR1B (5-hydroxytryptamine receptor 1B)
- HTRA3 (HtrA serine peptidase 3)
- HTT (huntingtin)
- IFNG (interferon gamma)
- IFNL1 (interferon lambda 1)
- IL10 (interleukin 10)
- IL11 (interleukin 11)
- IL33 (interleukin 33)
- IL6 (interleukin 6)
- KCNJ11 (potassium inwardly rectifying channel subfamily J member 11)
- KLF8 (KLF transcription factor 8)
- KPNA2 (karyopherin subunit alpha 2)
- LEP (leptin)
- LTF (lactotransferrin)
- MAPK1 (mitogen-activated protein kinase 1)
- MAPK3 (mitogen-activated protein kinase 3)
- MAPT (microtubule associated protein tau)
- MBNL1 (muscleblind like splicing regulator 1)
- MEG3 (maternally expressed 3)
- MFN2 (mitofusin 2)
- MGMT (O-6-methylguanine-DNA methyltransferase)
- MIR142 (microRNA 142)
- MIR195 (microRNA 195)
- MIR223 (microRNA 223)
- MIR25 (microRNA 25)
- MIR375 (microRNA 375)
- MIR378A (microRNA 378a)
- MUC2 (mucin 2, oligomeric mucus/gel-forming)
- NDUFV1 (NADH:ubiquinone oxidoreductase core subunit V1)
- NDUFV2 (NADH:ubiquinone oxidoreductase core subunit V2)
- NFKB1 (nuclear factor kappa B subunit 1)
- NME1 (NME/NM23 nucleoside diphosphate kinase 1)
- NPM1 (nucleophosmin 1)
- NPR2 (natriuretic peptide receptor 2)
- PARK7 (Parkinsonism associated deglycase)
- PCSK1 (proprotein convertase subtilisin/kexin type 1)
- PCSK2 (proprotein convertase subtilisin/kexin type 2)
- PDE4B (phosphodiesterase 4B)
- PLAUR (plasminogen activator, urokinase receptor)
- PPM1D (protein phosphatase, Mg2+/Mn2+ dependent 1D)
- PRKAB1 (protein kinase AMP-activated non-catalytic subunit beta 1)
- PRKDC (protein kinase, DNA-activated, catalytic subunit)
- PRNP (prion protein (Kanno blood group))
- PTEN (phosphatase and tensin homolog)
- PTK2B (protein tyrosine kinase 2 beta)
- PTPA (protein phosphatase 2 phosphatase activator)
- RAB11A (RAB11A, member RAS oncogene family)
- RHOA (ras homolog family member A)
- ROCK2 (Rho associated coiled-coil containing protein kinase 2)
- RYR2 (ryanodine receptor 2)
- SCN5A (sodium voltage-gated channel alpha subunit 5)
- SCNN1G (sodium channel epithelial 1 subunit gamma)
- SFTPC (surfactant protein C)
- SH2B3 (SH2B adaptor protein 3)
- SLC6A4 (solute carrier family 6 member 4)
- SNCA (synuclein alpha)
- SNRPN (small nuclear ribonucleoprotein polypeptide N)
- SOD1 (superoxide dismutase 1)
- SP1 (Sp1 transcription factor)
- STAT1 (signal transducer and activator of transcription 1)
- STAT3 (signal transducer and activator of transcription 3)
- TARDBP (TAR DNA binding protein)
- TGFB1 (transforming growth factor beta 1)
- TGFBR1 (transforming growth factor beta receptor 1)
- TGFBR2 (transforming growth factor beta receptor 2)
- THAP1 (THAP domain containing 1)
- TLR3 (toll like receptor 3)
- TNFSF13B (TNF superfamily member 13b)
- TNNI3 (troponin I3, cardiac type)
- TP53 (tumor protein p53)
- TPD52 (tumor protein D52)
- TTR (transthyretin)
- UCP1 (uncoupling protein 1)
- UGT1A1 (UDP glucuronosyltransferase family 1 member A1)
- UGT1A9 (UDP glucuronosyltransferase family 1 member A9)
- VCAN (versican)
- VEGFA (vascular endothelial growth factor A)
- WNT1 (Wnt family member 1)
- WNT5A (Wnt family member 5A)
- ZEB1 (zinc finger E-box binding homeobox 1)
